Set: IMP metabolic process
Species: Homo sapiens
Database: Harmonizome dataset GO Biological Process Annotations 2025
Description: The chemical reactions and pathways involving IMP, inosine monophosphate. (Gene Ontology, GO_0046040)
Link: http://amigo.geneontology.org/amigo/term/GO:0046040
Set type: biological process
Association: gene-biological process associations from curated gene annotations
Measurement: association by literature curation

Genes (10):
- AMPD3 (adenosine monophosphate deaminase 3)
- HPRT1 (hypoxanthine phosphoribosyltransferase 1)
- ADSS1 (adenylosuccinate synthase 1)
- PPY (pancreatic polypeptide)
- ADSS2 (adenylosuccinate synthase 2)
- NT5C2 (5'-nucleotidase, cytosolic II)
- XDH (xanthine dehydrogenase)
- AMPD2 (adenosine monophosphate deaminase 2)
- AMPD1 (adenosine monophosphate deaminase 1)
- NT5C1A (5'-nucleotidase, cytosolic IA)
